Organism: Homo sapiens
Source: ScType database
Tissue: Pancreas

Expressed markers (9):
CD9 ENPP3 FCER1A FCER2 IL2RA ISG20 KIT SLC18A2 TPSB2

Cell type: Mast cells, Pancreas
